# regulation of DNA double-strand break processing

Organism: Gallus gallus
Source: Gene Ontology annotations
Aspect: biological process
Evidence codes: IBA biological aspect of ancestor; IEA electronic annotation

Any process that modulates the frequency, rate or extent of DNA double-strand break processing.

Genes annotated directly (1):
- HELB (DNA helicase B): involved in, IBA; IEA

Identifier: GO:1903775
Parent terms: is a regulation of DNA metabolic process
Regulates: regulates DNA double-strand break processing
